Organism: Homo sapiens
Source: Enrichr library PFOCR Pathways 2023
Set type: genes read from a pathway figure of a published paper
Resource: https://pfocr.wikipathways.org/

Genes (9):
BECN1, NTM, TGM2, CFTR, ATG14, SQSTM1, HDAC6, AMBRA1, PIK3R4

Set: PMC4077897 F1
Study: PMC4077897
